Organism: Homo sapiens
Source: Harmonizome dataset DisGeNET Gene-Disease Associations
Set type: disease
Association: gene-disease associations curated from genetic association studies
Measurement: genetic association by data aggregation from genome-wide association and other genetic association studies

Genes (34):
WNT5A SLC2A10 TNF SIL1 ATP7A SOX9 TRPV4 MTHFR DVL1 INPP5K COMP NR4A3 FGB LPA COL1A2 FZD2 BAX CREBBP EXT1 COL1A1 F5 IL6 UFSP2 BGLAP ADAMTS2
COX8A EP300 TRPS1 GNPTAB DVL3 SRCAP SERPINC1 COL2A1 NAGLU

Set: Legg-Calve-Perthes Disease
An osteochondrosis that results_in death and fracture located_in hip joint. (Human Disease Ontology, DOID_14415)
Link: https://www.disgenet.org/browser/0/1/0/C0023234
